hypocholesteremia
Xenopus laevis, Alliance of Genome Resources disease annotations

A disease of metabolism characterized by resence of abnormally low (hypo-) levels of cholesterol in the blood (-emia).

Identifier: DOID:0061212
Synonyms: hypocholesterolemia
Parent terms: is a Dyslipidemias
Evidence codes: IEA electronic annotation

Associated genes (1):
- ucp3.L (uncoupling protein 3 (mitochondrial, proton carrier) L homeolog): implicated via orthology, IEA based on UCP3 (Hsa)
